Organism: Bos taurus
Source: Gene Ontology annotations
Aspect: molecular function
Evidence codes: IEA electronic annotation; ISS sequence or structural similarity

Genes annotated directly (1):
- PARK7 (Parkinsonism associated deglycase): enables, ISS; IEA

GO term: glyoxalase (glycolic acid-forming) activity
Catalysis of the reaction: glyoxal + H2O = glycolic acid. Catalysis occurs in the absence of a cofactor.
Identifier: GO:1990422
Parent terms: is a hydro-lyase activity
